# positive regulation of microtubule polymerization

Organism: Xenopus tropicalis
Source: Gene Ontology annotations
Aspect: biological process
Evidence codes: IBA biological aspect of ancestor; IEA electronic annotation

Any process that activates or increases the frequency, rate or extent of microtubule polymerization.

Genes annotated directly (1):
- drg1 (developmentally regulated GTP binding protein 1): acts upstream of or within, IEA

Genes annotated directly: involved in, IBA (4):
- slain1 (SLAIN motif family member 1)
- slain2 (SLAIN motif family member 2)
- clip1 (CAP-Gly domain containing linker protein 1)
- ankrd53 (ankyrin repeat domain 53)

Identifier: GO:0031116
Synonyms: up regulation of microtubule polymerization; up-regulation of microtubule polymerization; upregulation of microtubule polymerization
Parent terms: is a positive regulation of microtubule polymerization or depolymerization; is a regulation of microtubule polymerization; is a positive regulation of protein polymerization; is a positive regulation of supramolecular fiber organization
Regulates: positively regulates microtubule polymerization
